Organism: Drosophila melanogaster
Source: FlyBase phenotype annotations (phenotypic class, or the anatomical structure affected)

Genes whose perturbation gives this phenotype (1):
- insc (inscuteable): insc<8> PMID:9347916

Phenotype: abdominal 8 ventral oblique muscle cell
Any muscle cell (FBbt:00005074) that is part of some abdominal 8 ventral oblique muscle (FBbt:00058757).
Identifier: FBbt:00000956
Synonyms: A8 VO cell
Parent terms: is a ventral oblique muscle cell; is a abdominal 8 oblique muscle cell; part of abdominal 8 ventral oblique muscle
